Organism: Homo sapiens
Source: Harmonizome dataset PFOCR Pathway Figure Associations 2024
Set type: pathway
Association: protein-pathway associations extracted from figures in published literature
Measurement: association by literature curation

Genes (18):
CKB, FGF2, MAP2, ALDOA, MAPK8, TGFB1, GCG, GSTM2, EGF, NEFL, PKN2, FBP1, FSCN1, PTGS2, JUN, PTGER3, GLUD1, APP

Gene list: PMC2203613__F10
Functional interacteome of all parietal cortex proteins (Pathway Figure Optical Character Recognition, )
Study: PMC2203613
Link: https://pfocr.wikipathways.org/figures/PMC2203613__F10.html
